TG(15:0/20:4(8Z,11Z,14Z,17Z)/22:5(7Z,10Z,13Z,16Z,19Z))
Homo sapiens, Harmonizome dataset HMDB Metabolites of Enzymes

Link: http://www.hmdb.ca/metabolites/HMDB43711
Set type: metabolite
Association: protein-metabolite associations by manual literature curation
Measurement: association by literature curation

Genes (34):
MOGAT3, PLB1, PNLIP, APOE, SLC27A1, PNPLA4, PNLIPRP2, APOB, APOC3, CETP, CPT1A, CPT1B, MGLL, MOGAT1, DGAT2, LIPC, CPT2, LIPE, APOA1, DGAT1, MOGAT2, APOA5, LPL, APOA4, LIPF,
PNPLA3, LIPG, CEL, MTTP, PNLIPRP1, P4HB, LIPA, CD36, CES1
